GO term: response to 4-nitroquinoline N-oxide
Species: Rattus norvegicus
Database: Gene Ontology annotations
Description: Any process that results in a change in state or activity of a cell or an organism (in terms of movement, secretion, enzyme production, gene expression, etc.) as a result of a 4-nitroquinoline N-oxide stimulus.
Identifier: GO:0072724
Parent terms: is a response to nitrogen compound; is a response to oxygen-containing compound
Aspect: biological process
Evidence codes: IEP expression pattern

Genes annotated directly (1):
- Junb (JunB proto-oncogene, AP-1 transcription factor subunit): involved in, IEP PMID:14674993
